Organism: Danio rerio
Source: Gene Ontology annotations
Aspect: biological process
Evidence codes: IMP mutant phenotype

Genes annotated directly (4):
- erbb3b (erb-b2 receptor tyrosine kinase 3b): acts upstream of or within, IMP PMID:15797019
- glrx2 (glutaredoxin 2): acts upstream of or within, IMP PMID:34952462
- gpr17 (G protein-coupled receptor 17): acts upstream of or within, IMP PMID:36126653
- nkx2.2a (NK2 homeobox 2a): acts upstream of or within, IMP PMID:18176560

Further genes annotated to more specific terms (1):
dock8

GO term: glial cell migration
The orderly movement of a glial cell, non-neuronal cells that provide support and nutrition, maintain homeostasis, form myelin, and participate in signal transmission in the nervous system.
Identifier: GO:0008347
Synonyms: glia cell migration
Parent terms: is a cell migration; part of gliogenesis
Child terms with annotated genes: microglial cell migration (1)
